Organism: Mus musculus
Source: Enrichr library KOMP2 Mouse Phenotypes 2022
Set type: genes associated with a phenotype
Resource: https://www.mousephenotype.org/

Genes (88):
Adprm Ano2 Ap3s2 Ap4e1 Arih1 Atp1a3 Bmp4 Bpifa2 Cacna1b Camk2b Cbr3 Ccdc28a Cdh11 Cep85l Chst10 Cnot7 Comt Csf2rb Csnk2a2 Cttnbp2nl Cystm1 Dnajc12 Dock4 Elmod1 Epha3
Exph5 Fbn2 Fubp1 Gnao1 Gnb1 Gnb4 Gpr101 Grm7 Hoga1 Ifngr1 Il1rl2 Il9r Jak3 Jakmip2 Kat8 Kcne1 Kcnf1 Kcnj6 Kcnt1 Kdm3a Lemd3 Leprotl1 Lmo1 Lrit3 Lrrtm1
Mettl23 Mettl5 Milr1 Mmp16 Myo6 Napb Ncf1 Nin Nlgn3 Nod2 Nol4 Nptn Nucb1 Nwd2 Pcdh20 Pdss2 Ptp4a3 Rnf10 Robo1 Rps27 Sbf1 Scg5 Sgsm3 Slc22a3 Slc25a18
Slc25a44 Strbp Strn4 Stx6 Syncrip Tent4a Tmem240 Tmem60 Trim35 Vldlr Zbtb5 Zfhx2 Zfyve19

Gene list: Decreased Anxiety-Related Response (MP:0001364)
